Organism: Drosophila melanogaster
Source: Alliance of Genome Resources curated wild-type expression

Genes expressed here (336):
- dan: (embryonic stage 7, RNA in situ); (embryonic stage 8, RNA in situ)
- salm: (embryonic stage 8, RNA in situ); (embryonic stage 7, RNA in situ)
- row: (embryonic stage 7, RNA in situ); (embryonic stage 8, RNA in situ)
- E(spl)m8-HLH: (embryonic stage 8, RNA in situ); (embryonic stage 7, RNA in situ)
- l(1)sc: (embryonic stage 8, RNA in situ); (embryonic stage 7, RNA in situ)
- tld (tolloid): (embryonic stage 7, RNA in situ); (embryonic stage 8, RNA in situ)
- Zw10 (Zeste-white 10): (embryonic stage 8, RNA in situ); (embryonic stage 7, RNA in situ)
- Awh: (embryonic stage 7, RNA in situ); (embryonic stage 8, RNA in situ)
- dlp: (embryonic stage 8, RNA in situ); (embryonic stage 7, RNA in situ)
- pzg: (embryonic stage 8, RNA in situ); (embryonic stage 7, RNA in situ)
- neur: (embryonic stage 8, RNA in situ); (embryonic stage 7, RNA in situ)
- Mkp3: (embryonic stage 7, RNA in situ); (embryonic stage 8, RNA in situ)
- Hmx (H6-like-homeobox): (embryonic stage 7, RNA in situ); (embryonic stage 8, RNA in situ)
- Sdc: (embryonic stage 8, RNA in situ); (embryonic stage 7, RNA in situ)
- ERp60: (embryonic stage 7, RNA in situ); (embryonic stage 8, RNA in situ)
- chn: (embryonic stage 7, RNA in situ); (embryonic stage 8, RNA in situ)
- pod1: (embryonic stage 8, RNA in situ); (embryonic stage 7, RNA in situ)
- Lmx1a: (embryonic stage 7, RNA in situ); (embryonic stage 8, RNA in situ)
- PolD1 (DNA polymerase delta subunit 1): (embryonic stage 8, RNA in situ); (embryonic stage 7, RNA in situ)
- tal-AA: (embryonic stage 8, RNA in situ); (embryonic stage 7, RNA in situ)
- Pdi: (embryonic stage 8, RNA in situ); (embryonic stage 7, RNA in situ)
- nuf: (embryonic stage 7, RNA in situ); (embryonic stage 8, RNA in situ)
- cathD: (embryonic stage 7, RNA in situ); (embryonic stage 8, RNA in situ)
- edl: (embryonic stage 8, RNA in situ); (embryonic stage 7, RNA in situ)
- l(3)04053: (embryonic stage 8, RNA in situ); (embryonic stage 7, RNA in situ)
- Glos: (embryonic stage 8, RNA in situ); (embryonic stage 7, RNA in situ)
- rst: (embryonic stage 7, RNA in situ); (embryonic stage 8, RNA in situ)
- insv: (embryonic stage 7, RNA in situ); (embryonic stage 8, RNA in situ)
- Su(var)3-7: (embryonic stage 8, RNA in situ); (embryonic stage 7, RNA in situ)
- trbl: (embryonic stage 7, RNA in situ); (embryonic stage 8, RNA in situ)
- Shrm: (embryonic stage 8, RNA in situ); (embryonic stage 7, RNA in situ)
- CG11444: (embryonic stage 7, RNA in situ); (embryonic stage 8, RNA in situ)
- tipE: (embryonic stage 7, RNA in situ); (embryonic stage 8, RNA in situ)
- MESR3: (embryonic stage 7, RNA in situ); (embryonic stage 8, RNA in situ)
- siz (schizo): (embryonic stage 8, RNA in situ); (embryonic stage 7, RNA in situ)
- Ocho: (embryonic stage 7, RNA in situ); (embryonic stage 8, RNA in situ)
- rdx: (embryonic stage 8, RNA in situ); (embryonic stage 7, RNA in situ)
- CG2162: (embryonic stage 8, RNA in situ); (embryonic stage 7, RNA in situ)
- Brd7-9 (Bromodomain containing 7/9): (embryonic stage 7, RNA in situ); (embryonic stage 8, RNA in situ)
- Nup54: (embryonic stage 7, RNA in situ); (embryonic stage 8, RNA in situ)
- CG43394: (embryonic stage 7, RNA in situ); (embryonic stage 8, RNA in situ)
- emc: (embryonic stage 7, RNA in situ); (embryonic stage 8, RNA in situ)
- hth: (embryonic stage 8, RNA in situ); (embryonic stage 7, RNA in situ)
- CycE: (embryonic stage 7, RNA in situ); (embryonic stage 8, RNA in situ)
- Atg9: (embryonic stage 7, RNA in situ); (embryonic stage 8, RNA in situ)
- sog: (embryonic stage 7, RNA in situ); (embryonic stage 8, RNA in situ)
- E(spl)mdelta-HLH (Enhancer of split mdelta, helix-loop-helix): (embryonic stage 7, RNA in situ); (embryonic stage 8, RNA in situ)
- pdm2: (embryonic stage 7, RNA in situ); (embryonic stage 8, RNA in situ)
- l(2)k09913: (embryonic stage 8, RNA in situ); (embryonic stage 7, RNA in situ)
- CG8654: (embryonic stage 7, RNA in situ); (embryonic stage 8, RNA in situ)
- grn: (embryonic stage 8, RNA in situ); (embryonic stage 7, RNA in situ)
- rump: (embryonic stage 7, RNA in situ); (embryonic stage 8, RNA in situ)
- scw: (embryonic stage 8, RNA in situ); (embryonic stage 7, RNA in situ)
- Hsp83: (embryonic stage 8, RNA in situ); (embryonic stage 7, RNA in situ)
- RPA1: (embryonic stage 7, RNA in situ); (embryonic stage 8, RNA in situ)
- bowl: (embryonic stage 8, RNA in situ); (embryonic stage 7, RNA in situ)
- CG13912 (uncharacterized protein): (embryonic stage 7, RNA in situ); (embryonic stage 8, RNA in situ)
- Ance: (embryonic stage 7, RNA in situ); (embryonic stage 8, RNA in situ)
- RnpS1: (embryonic stage 7, RNA in situ); (embryonic stage 8, RNA in situ)
- Gen: (embryonic stage 7, RNA in situ); (embryonic stage 8, RNA in situ)
- sktl: (embryonic stage 7, RNA in situ); (embryonic stage 8, RNA in situ)
- gt: (embryonic stage 8, RNA in situ); (embryonic stage 7, RNA in situ)
- nrv2: (embryonic stage 8, RNA in situ); (embryonic stage 7, RNA in situ)
- Bin1: (embryonic stage 8, RNA in situ); (embryonic stage 7, RNA in situ)
- Pitslre: (embryonic stage 7, RNA in situ); (embryonic stage 8, RNA in situ)
- oaf: (embryonic stage 8, RNA in situ); (embryonic stage 7, RNA in situ)
- Kr: (embryonic stage 8, RNA in situ); (embryonic stage 7, RNA in situ)
- jing: (embryonic stage 7, RNA in situ); (embryonic stage 8, RNA in situ)
- mld: (embryonic stage 7, RNA in situ); (embryonic stage 8, RNA in situ)
- eya: (embryonic stage 7, RNA in situ); (embryonic stage 8, RNA in situ)
- Rcc1: (embryonic stage 7, RNA in situ); (embryonic stage 8, RNA in situ)
- danr: (embryonic stage 7, RNA in situ); (embryonic stage 8, RNA in situ)
- Ac78C: (embryonic stage 8, RNA in situ); (embryonic stage 7, RNA in situ)
- Polr1E (RNA polymerase I subunit E): (embryonic stage 7, RNA in situ); (embryonic stage 8, RNA in situ)
- Lac: (embryonic stage 8, RNA in situ); (embryonic stage 7, RNA in situ)
- retn: (embryonic stage 8, RNA in situ); (embryonic stage 7, RNA in situ)
- bard: (embryonic stage 7, RNA in situ); (embryonic stage 8, RNA in situ)
- hkb (huckebein): (embryonic stage 7, RNA in situ); (embryonic stage 8, RNA in situ)
- S: (embryonic stage 8, RNA in situ); (embryonic stage 7, RNA in situ)
- CG3036 (uncharacterized protein): (embryonic stage 7, RNA in situ); (embryonic stage 8, RNA in situ)
- E(spl)mbeta-HLH: (embryonic stage 7, RNA in situ); (embryonic stage 8, RNA in situ)
- boi: (embryonic stage 8, RNA in situ); (embryonic stage 7, RNA in situ)
- halo: (embryonic stage 7, RNA in situ); (embryonic stage 8, RNA in situ)
- Sema5c: (embryonic stage 7, RNA in situ); (embryonic stage 8, RNA in situ)
- erm: (embryonic stage 8, RNA in situ); (embryonic stage 7, RNA in situ)
- CG8312: (embryonic stage 8, RNA in situ); (embryonic stage 7, RNA in situ)
- dve: (embryonic stage 8, RNA in situ); (embryonic stage 7, RNA in situ)
- Doc2: (embryonic stage 8, RNA in situ); (embryonic stage 7, RNA in situ)
- Toll-6: (embryonic stage 7, RNA in situ); (embryonic stage 8, RNA in situ)
- mago: (embryonic stage 7, RNA in situ); (embryonic stage 8, RNA in situ)
- hry: (embryonic stage 7, RNA in situ); (embryonic stage 8, RNA in situ)
- Ndfip: (embryonic stage 7, RNA in situ); (embryonic stage 8, RNA in situ)
- slp1: (embryonic stage 7, RNA in situ); (embryonic stage 8, RNA in situ)
- achi: (embryonic stage 7, RNA in situ); (embryonic stage 8, RNA in situ)
- Dr: (embryonic stage 8, RNA in situ); (embryonic stage 7, RNA in situ)
- tsl: (embryonic stage 8, RNA in situ); (embryonic stage 9, RNA in situ) PMID:23438815; 1 more
- EloA: (embryonic stage 7, RNA in situ); (embryonic stage 8, RNA in situ)
- x16: (embryonic stage 7, RNA in situ); (embryonic stage 8, RNA in situ)
- Map60: (embryonic stage 8, RNA in situ); (embryonic stage 7, RNA in situ)
- ADD1: (embryonic stage 8, RNA in situ); (embryonic stage 7, RNA in situ)
- CG6693 (uncharacterized protein): (embryonic stage 8, RNA in situ); (embryonic stage 7, RNA in situ)
- Snr1: (embryonic stage 8, RNA in situ); (embryonic stage 7, RNA in situ)
- Optix: (embryonic stage 8, RNA in situ); (embryonic stage 7, RNA in situ)
- in: (embryonic stage 7, RNA in situ); (embryonic stage 8, RNA in situ)
- Obp99a: (embryonic stage 7, RNA in situ); (embryonic stage 8, RNA in situ)
- Taf13: (embryonic stage 8, RNA in situ); (embryonic stage 7, RNA in situ)
- E(spl)m5-HLH: (embryonic stage 8, RNA in situ); (embryonic stage 7, RNA in situ)
- jigr1: (embryonic stage 7, RNA in situ); (embryonic stage 8, RNA in situ)
- yin: (embryonic stage 8, RNA in situ); (embryonic stage 7, RNA in situ)
- phtm: (embryonic stage 8, RNA in situ); (embryonic stage 7, RNA in situ)
- bmm: (embryonic stage 7, RNA in situ); (embryonic stage 8, RNA in situ)
- Ttd14: (embryonic stage 7, RNA in situ); (embryonic stage 8, RNA in situ)
- CG7800: (embryonic stage 8, RNA in situ); (embryonic stage 7, RNA in situ)
- insc: (embryonic stage 8, RNA in situ); (embryonic stage 7, RNA in situ)
- corn: (embryonic stage 7, RNA in situ); (embryonic stage 8, RNA in situ)
- Bili (Band4.1 inhibitor LRP interactor): (embryonic stage 8, RNA in situ); (embryonic stage 7, RNA in situ)
- Aos1: (embryonic stage 8, RNA in situ); (embryonic stage 7, RNA in situ)
- seq: (embryonic stage 8, RNA in situ); (embryonic stage 7, RNA in situ)
- Sirt4: (embryonic stage 7, RNA in situ); (embryonic stage 8, RNA in situ)
- tap: (embryonic stage 8, RNA in situ); (embryonic stage 7, RNA in situ)
- Bap60 (Brahma associated protein 60kD): (embryonic stage 7, RNA in situ); (embryonic stage 8, RNA in situ)
- E(spl)m7-HLH: (embryonic stage 7, RNA in situ); (embryonic stage 8, RNA in situ)
- kuk: (embryonic stage 8, RNA in situ); (embryonic stage 7, RNA in situ)
- toy: (embryonic stage 7, RNA in situ); (embryonic stage 8, RNA in situ); 1 more
- zen: (embryonic stage 8, RNA in situ); (embryonic stage 7, RNA in situ)
- tal-1A: (embryonic stage 8, RNA in situ); (embryonic stage 7, RNA in situ)
- CalpA: (embryonic stage 8, RNA in situ); (embryonic stage 7, RNA in situ)
- Stat92E: (embryonic stage 7, RNA in situ); (embryonic stage 8, RNA in situ)
- ImpE2: (embryonic stage 7, RNA in situ); (embryonic stage 8, RNA in situ)
- Orc2: (embryonic stage 8, RNA in situ); (embryonic stage 7, RNA in situ)
- RNaseX25: (embryonic stage 7, RNA in situ); (embryonic stage 8, RNA in situ)
- pxb: (embryonic stage 8, RNA in situ); (embryonic stage 7, RNA in situ)
- trn: (embryonic stage 7, RNA in situ); (embryonic stage 8, RNA in situ)
- path: (embryonic stage 8, RNA in situ); (embryonic stage 7, RNA in situ)
- drm: (embryonic stage 7, RNA in situ); (embryonic stage 8, RNA in situ)
- CG13894: (embryonic stage 8, RNA in situ); (embryonic stage 7, RNA in situ)
- hbn: (embryonic stage 8, RNA in situ); (embryonic stage 7, RNA in situ)
- sob: (embryonic stage 8, RNA in situ); (embryonic stage 7, RNA in situ)
- CG5033: (embryonic stage 8, RNA in situ); (embryonic stage 7, RNA in situ)
- E2f1: (embryonic stage 8, RNA in situ); (embryonic stage 7, RNA in situ)
- mad2: (embryonic stage 7, RNA in situ); (embryonic stage 8, RNA in situ)
- wntD (wnt inhibitor of Dorsal): (embryonic stage 8, RNA in situ); (embryonic stage 7, RNA in situ)
- CG3764: (embryonic stage 8, RNA in situ); (embryonic stage 7, RNA in situ)
- Wnt4: (embryonic stage 8, RNA in situ); (embryonic stage 7, RNA in situ)
- RhoGAP71E: (embryonic stage 7, RNA in situ); (embryonic stage 8, RNA in situ)
- drongo: (embryonic stage 7, RNA in situ); (embryonic stage 8, RNA in situ)
- corto: (embryonic stage 8, RNA in situ); (embryonic stage 7, RNA in situ)
- CG9514: (embryonic stage 7, RNA in situ); (embryonic stage 8, RNA in situ)
- Rac2: (embryonic stage 8, RNA in situ); (embryonic stage 7, RNA in situ)
- Pfrx: (embryonic stage 7, RNA in situ); (embryonic stage 8, RNA in situ)
- smo: (embryonic stage 8, RNA in situ); (embryonic stage 7, RNA in situ)
- La: (embryonic stage 8, RNA in situ); (embryonic stage 7, RNA in situ)
- L: (embryonic stage 7, RNA in situ); (embryonic stage 8, RNA in situ)
- CG2915: (embryonic stage 8, RNA in situ); (embryonic stage 7, RNA in situ)
- E5: (embryonic stage 7, RNA in situ); (embryonic stage 8, RNA in situ)
- Elba2: (embryonic stage 8, RNA in situ); (embryonic stage 7, RNA in situ)
- bun: (embryonic stage 7, RNA in situ); (embryonic stage 8, RNA in situ)
- CG3847: (embryonic stage 8, RNA in situ); (embryonic stage 7, RNA in situ)
- esg: (embryonic stage 8, RNA in situ); (embryonic stage 7, RNA in situ)
- msps: (embryonic stage 7, RNA in situ); (embryonic stage 8, RNA in situ)
- lov: (embryonic stage 8, RNA in situ); (embryonic stage 7, RNA in situ)
- run: (embryonic stage 8, RNA in situ); (embryonic stage 7, RNA in situ)
- BNIP3 (BNIP3): (embryonic stage 7, RNA in situ); (embryonic stage 8, RNA in situ)
- CG31365: (embryonic stage 7, RNA in situ); (embryonic stage 8, RNA in situ)
- jbug: (embryonic stage 8, RNA in situ); (embryonic stage 7, RNA in situ)
- CG5346: (embryonic stage 7, RNA in situ); (embryonic stage 8, RNA in situ)
- SoxN: (embryonic stage 7, RNA in situ); (embryonic stage 8, RNA in situ)
- CG17724: (embryonic stage 8, RNA in situ); (embryonic stage 7, RNA in situ)
- en: (embryonic stage 7, RNA in situ); (embryonic stage 8, RNA in situ)
- TP53INP: (embryonic stage 8, RNA in situ); (embryonic stage 7, RNA in situ)
- Trim9: (embryonic stage 7, RNA in situ); (embryonic stage 8, RNA in situ)
- Ptr (Patched-related): (embryonic stage 8, RNA in situ); (embryonic stage 7, RNA in situ)
- Chrac-14: (embryonic stage 7, RNA in situ); (embryonic stage 8, RNA in situ)
- CG10479: (embryonic stage 8, RNA in situ); (embryonic stage 7, RNA in situ)
- CG17786: (embryonic stage 8, RNA in situ); (embryonic stage 7, RNA in situ)
- Dll: (embryonic stage 7, RNA in situ); (embryonic stage 8, RNA in situ)
- yellow-e3: (embryonic stage 7, RNA in situ); (embryonic stage 8, RNA in situ)
- CG1663: (embryonic stage 8, RNA in situ); (embryonic stage 7, RNA in situ)
- rau: (embryonic stage 7, RNA in situ); (embryonic stage 8, RNA in situ)
- sala: (embryonic stage 7, RNA in situ); (embryonic stage 8, RNA in situ)
- CG10939: (embryonic stage 8, RNA in situ); (embryonic stage 7, RNA in situ)
- Coop: (embryonic stage 8, RNA in situ); (embryonic stage 7, RNA in situ)
- CycA: (embryonic stage 8, RNA in situ); (embryonic stage 7, RNA in situ)
- tal-3A: (embryonic stage 8, RNA in situ); (embryonic stage 7, RNA in situ)
- Tet: (embryonic stage 8, RNA in situ); (embryonic stage 7, RNA in situ)
- Six4: (embryonic stage 8, RNA in situ); (embryonic stage 7, RNA in situ)
- smal: (embryonic stage 8, RNA in situ); (embryonic stage 7, RNA in situ)
- D: (embryonic stage 7, RNA in situ); (embryonic stage 8, RNA in situ)
- BCL7-like: (embryonic stage 8, RNA in situ); (embryonic stage 7, RNA in situ)
- aurB: (embryonic stage 8, RNA in situ); (embryonic stage 7, RNA in situ)
- CG42342: (embryonic stage 7, RNA in situ); (embryonic stage 8, RNA in situ)
- tup (tailup): (embryonic stage 7, RNA in situ); (embryonic stage 8, RNA in situ)
- Neu2: (embryonic stage 7, RNA in situ); (embryonic stage 8, RNA in situ)
- Tre1: (embryonic stage 7, RNA in situ); (embryonic stage 8, RNA in situ)
- gsb: (embryonic stage 8, RNA in situ); (embryonic stage 7, RNA in situ)
- crol: (embryonic stage 8, RNA in situ); (embryonic stage 7, RNA in situ)
- odd: (embryonic stage 7, RNA in situ); (embryonic stage 8, RNA in situ)
- Alh: (embryonic stage 8, RNA in situ); (embryonic stage 7, RNA in situ)
- ci: (embryonic stage 8, RNA in situ); (embryonic stage 7, RNA in situ)
- Egfr: (embryonic stage 7, RNA in situ); (embryonic stage 8, RNA in situ)
- CG12420: (embryonic stage 7, RNA in situ); (embryonic stage 8, RNA in situ)
- nst: (embryonic stage 8, RNA in situ); (embryonic stage 7, RNA in situ)
- pros: (embryonic stage 8, RNA in situ); (embryonic stage 7, RNA in situ)
- fd102C (forkhead domain 102C): (embryonic stage 8, RNA in situ); (embryonic stage 7, RNA in situ)
- apt: (embryonic stage 8, RNA in situ); (embryonic stage 7, RNA in situ)
- drl: (embryonic stage 8, RNA in situ); (embryonic stage 7, RNA in situ)
- gukh: (embryonic stage 8, RNA in situ); (embryonic stage 7, RNA in situ)
- Blimp-1: (embryonic stage 7, RNA in situ); (embryonic stage 8, RNA in situ)
- slmb: (embryonic stage 7, RNA in situ); (embryonic stage 8, RNA in situ)
- Pdcd4: (embryonic stage 7, RNA in situ); (embryonic stage 8, RNA in situ)
- Smg5: (embryonic stage 8, RNA in situ); (embryonic stage 7, RNA in situ)
- bbg: (embryonic stage 8, RNA in situ); (embryonic stage 7, RNA in situ)
- Cdk7: (embryonic stage 7, RNA in situ); (embryonic stage 8, RNA in situ)
- CG11696: (embryonic stage 8, RNA in situ); (embryonic stage 7, RNA in situ)
- Rbf: (embryonic stage 7, RNA in situ); (embryonic stage 8, RNA in situ)
- Hacl: (embryonic stage 8, RNA in situ); (embryonic stage 7, RNA in situ)
- Delta: (embryonic stage 7, RNA in situ); (embryonic stage 8, RNA in situ)
- Esp: (embryonic stage 7, RNA in situ); (embryonic stage 8, RNA in situ)
- TfIIFalpha: (embryonic stage 8, RNA in situ); (embryonic stage 7, RNA in situ)
- wnd: (embryonic stage 8, RNA in situ); (embryonic stage 7, RNA in situ)
- Sec61beta: (embryonic stage 7, RNA in situ); (embryonic stage 8, RNA in situ)
- CG11409: (embryonic stage 7, RNA in situ); (embryonic stage 8, RNA in situ)
- noc: (embryonic stage 7, RNA in situ); (embryonic stage 8, RNA in situ)
- CenG1A: (embryonic stage 7, RNA in situ); (embryonic stage 8, RNA in situ)
- CG14937: (embryonic stage 8, RNA in situ); (embryonic stage 7, RNA in situ)
- timeout: (embryonic stage 7, RNA in situ); (embryonic stage 8, RNA in situ)
- CG3097: (embryonic stage 7, RNA in situ); (embryonic stage 8, RNA in situ)
- Gcn5: (embryonic stage 8, RNA in situ); (embryonic stage 7, RNA in situ)
- REG: (embryonic stage 8, RNA in situ); (embryonic stage 7, RNA in situ)
- Mitf: (embryonic stage 7, RNA in situ); (embryonic stage 8, RNA in situ)
- ctp: (embryonic stage 8, RNA in situ); (embryonic stage 7, RNA in situ)
- knrl: (embryonic stage 7, RNA in situ); (embryonic stage 8, RNA in situ)
- pcs: (embryonic stage 7, RNA in situ); (embryonic stage 8, RNA in situ)
- comm: (embryonic stage 8, RNA in situ); (embryonic stage 7, RNA in situ)
- Btk: (embryonic stage 7, RNA in situ); (embryonic stage 8, RNA in situ)
- CG10979: (embryonic stage 7, RNA in situ); (embryonic stage 8, RNA in situ)
- Mvd: (embryonic stage 8, RNA in situ); (embryonic stage 7, RNA in situ)
- XNP: (embryonic stage 7, RNA in situ); (embryonic stage 8, RNA in situ)
- grh: (embryonic stage 7, RNA in situ); (embryonic stage 8, RNA in situ)
- CG3430: (embryonic stage 7, RNA in situ); (embryonic stage 8, RNA in situ)
- fra: (embryonic stage 7, RNA in situ); (embryonic stage 8, RNA in situ)
- CG15696: (embryonic stage 8, RNA in situ); (embryonic stage 7, RNA in situ)
- CG8001: (embryonic stage 8, RNA in situ); (embryonic stage 7, RNA in situ)
- ush: (embryonic stage 7, RNA in situ); (embryonic stage 8, RNA in situ)
- mor: (embryonic stage 7, RNA in situ); (embryonic stage 8, RNA in situ)
- Atg18a: (embryonic stage 7, RNA in situ); (embryonic stage 8, RNA in situ)
- Gbs-70E: (embryonic stage 7, RNA in situ); (embryonic stage 8, RNA in situ)
- skd: (embryonic stage 7, RNA in situ); (embryonic stage 8, RNA in situ)
- CG1622: (embryonic stage 8, RNA in situ); (embryonic stage 7, RNA in situ)
- Slbp: (embryonic stage 8, RNA in situ); (embryonic stage 7, RNA in situ)
- bnb (bangles and beads): (embryonic stage 7, RNA in situ); (embryonic stage 8, RNA in situ)
- Atu: (embryonic stage 7, RNA in situ); (embryonic stage 8, RNA in situ)
- B-H2: (embryonic stage 7, RNA in situ); (embryonic stage 8, RNA in situ)
- numb: (embryonic stage 7, RNA in situ); (embryonic stage 8, RNA in situ)
- term: (embryonic stage 7, RNA in situ); (embryonic stage 8, RNA in situ)
- ry: (embryonic stage 7, RNA in situ); (embryonic stage 8, RNA in situ)
- mod(mdg4): (embryonic stage 8, RNA in situ); (embryonic stage 7, RNA in situ)
- Ts: (embryonic stage 8, RNA in situ); (embryonic stage 7, RNA in situ)
- comm2: (embryonic stage 8, RNA in situ); (embryonic stage 7, RNA in situ)
- Ctr9: (embryonic stage 8, RNA in situ); (embryonic stage 7, RNA in situ)
- Doc3: (embryonic stage 8, RNA in situ); (embryonic stage 7, RNA in situ)
- dbo: (embryonic stage 8, RNA in situ); (embryonic stage 7, RNA in situ)
- prd: (embryonic stage 8, RNA in situ); (embryonic stage 7, RNA in situ)
- exd: (embryonic stage 7, RNA in situ); (embryonic stage 8, RNA in situ)
- RhoU: (embryonic stage 8, RNA in situ); (embryonic stage 7, RNA in situ)
- vls (valois): (embryonic stage 7, RNA in situ); (embryonic stage 8, RNA in situ)
- aos: (embryonic stage 7, RNA in situ); (embryonic stage 8, RNA in situ)
- cnc: (embryonic stage 8, RNA in situ); (embryonic stage 7, RNA in situ)
- ncm: (embryonic stage 8, RNA in situ); (embryonic stage 7, RNA in situ)
- RalGPS: (embryonic stage 8, RNA in situ); (embryonic stage 7, RNA in situ)
- Calx: (embryonic stage 8, RNA in situ); (embryonic stage 7, RNA in situ)
- ASPP: (embryonic stage 8, RNA in situ); (embryonic stage 7, RNA in situ)
- ems: (embryonic stage 8, RNA in situ); (embryonic stage 7, RNA in situ)
- CG11164: (embryonic stage 7, RNA in situ); (embryonic stage 8, RNA in situ)
- bou: (embryonic stage 7, RNA in situ); (embryonic stage 8, RNA in situ)
- Ppa: (embryonic stage 8, RNA in situ); (embryonic stage 7, RNA in situ)
- REPTOR: (embryonic stage 8, RNA in situ); (embryonic stage 7, RNA in situ)
- phyl: (embryonic stage 8, RNA in situ); (embryonic stage 7, RNA in situ)
- btd: (embryonic stage 8, RNA in situ); (embryonic stage 7, RNA in situ)
- RhoGEF4: (embryonic stage 8, RNA in situ); (embryonic stage 7, RNA in situ)
- Ama: (embryonic stage 7, RNA in situ); (embryonic stage 8, RNA in situ)
- CycB3: (embryonic stage 7, RNA in situ); (embryonic stage 8, RNA in situ)
- tll: (embryonic stage 7, RNA in situ); (embryonic stage 8, RNA in situ)
- Diap1 (Death-associated inhibitor of apoptosis 1): (embryonic stage 7, RNA in situ); (embryonic stage 8, RNA in situ)
- Pak: (embryonic stage 8, RNA in situ); (embryonic stage 7, RNA in situ)
- RanGAP: (embryonic stage 8, RNA in situ); (embryonic stage 7, RNA in situ)
- CG11791 (uncharacterized protein): (embryonic stage 8, RNA in situ); (embryonic stage 7, RNA in situ)
- lok: (embryonic stage 7, RNA in situ); (embryonic stage 8, RNA in situ)
- pnt: (embryonic stage 7, RNA in situ); (embryonic stage 8, RNA in situ)
- CG12708: (embryonic stage 7, RNA in situ); (embryonic stage 8, RNA in situ)
- srp: (embryonic stage 8, RNA in situ); (embryonic stage 7, RNA in situ)
- toc (toucan): (embryonic stage 8, RNA in situ); (embryonic stage 7, RNA in situ)
- CG7182: (embryonic stage 8, RNA in situ); (embryonic stage 7, RNA in situ)
- Nek2: (embryonic stage 8, RNA in situ); (embryonic stage 7, RNA in situ)
- porin: (embryonic stage 7, RNA in situ); (embryonic stage 8, RNA in situ)
- tara: (embryonic stage 8, RNA in situ); (embryonic stage 7, RNA in situ)
- su(Hw): (embryonic stage 8, RNA in situ); (embryonic stage 7, RNA in situ)
- Septin2: (embryonic stage 7, RNA in situ); (embryonic stage 8, RNA in situ)
- mthl5: (embryonic stage 7, RNA in situ); (embryonic stage 8, RNA in situ)
- p115: (embryonic stage 8, RNA in situ); (embryonic stage 7, RNA in situ)
- Cpsf73: (embryonic stage 7, RNA in situ); (embryonic stage 8, RNA in situ)
- brat: (embryonic stage 7, RNA in situ); (embryonic stage 8, RNA in situ)
- so: (embryonic stage 7, RNA in situ); (embryonic stage 8, RNA in situ)
- mira: (embryonic stage 7, RNA in situ); (embryonic stage 8, RNA in situ)
- wg: (embryonic stage 8, RNA in situ); (embryonic stage 7, RNA in situ)
- wech: (embryonic stage 8, RNA in situ); (embryonic stage 7, RNA in situ)
- fzy: (embryonic stage 8, RNA in situ); (embryonic stage 7, RNA in situ)
- HGTX: (embryonic stage 7, RNA in situ); (embryonic stage 8, RNA in situ)
- Lrt: (embryonic stage 8, RNA in situ); (embryonic stage 7, RNA in situ)
- CG9799: (embryonic stage 8, RNA in situ); (embryonic stage 7, RNA in situ)
- CG8289: (embryonic stage 7, RNA in situ); (embryonic stage 8, RNA in situ)
- Doc1: (embryonic stage 8, RNA in situ); (embryonic stage 7, RNA in situ)
- oc: (embryonic stage 8, RNA in situ); (embryonic stage 7, RNA in situ)
- lncRNA:roX1: (embryonic stage 8, RNA in situ); (embryonic stage 7, RNA in situ)
- CBP: (embryonic stage 8, RNA in situ); (embryonic stage 7, RNA in situ)
- Thor: (embryonic stage 7, RNA in situ); (embryonic stage 8, RNA in situ)
- CG3184: (embryonic stage 7, RNA in situ); (embryonic stage 8, RNA in situ)
- disco: (embryonic stage 7, RNA in situ); (embryonic stage 5, RNA in situ) PMID:10525342; 1 more
- E(spl)mgamma-HLH: (embryonic stage 7, RNA in situ); (embryonic stage 8, RNA in situ)
- MsrA: (embryonic stage 7, RNA in situ); (embryonic stage 8, RNA in situ)
- shg: (embryonic stage 7, RNA in situ); (embryonic stage 8, RNA in situ)
- sip2: (embryonic stage 8, RNA in situ); (embryonic stage 7, RNA in situ)
- CG42724: (embryonic stage 7, RNA in situ); (embryonic stage 8, RNA in situ)
- Idgf4: (embryonic stage 7, RNA in situ); (embryonic stage 8, RNA in situ)
- Ect3: (embryonic stage 7, RNA in situ); (embryonic stage 8, RNA in situ)
- pyd: (embryonic stage 7, RNA in situ); (embryonic stage 8, RNA in situ)
- cas: (embryonic stage 7, RNA in situ); (embryonic stage 8, RNA in situ)
- Mes2: (embryonic stage 8, RNA in situ); (embryonic stage 7, RNA in situ)
- tal-2A: (embryonic stage 8, RNA in situ); (embryonic stage 7, RNA in situ)
- hb: (embryonic stage 8, RNA in situ); (embryonic stage 7, RNA in situ)
- Pvf3: (embryonic stage 8, RNA in situ); (embryonic stage 7, RNA in situ)
- chif: (embryonic stage 8, RNA in situ); (embryonic stage 7, RNA in situ)
- Rbf2 (Retinoblastoma-family protein 2): (embryonic stage 8, RNA in situ); (embryonic stage 7, RNA in situ)
- fj: (embryonic stage 7, RNA in situ); (embryonic stage 8, RNA in situ)
- kek5: (embryonic stage 8, RNA in situ); (embryonic stage 7, RNA in situ)
- CG32982: (embryonic stage 8, RNA in situ); (embryonic stage 7, RNA in situ)

Structure: visual anlage
Anlage of the visual system in the gastrula embryo that will give rise to the visual primordium.
Identifier: FBbt:00005434
Synonyms: A VisSys
Parent terms: is a developing embryonic structure; is a anlage; part of anterior ectoderm; part of gastrula embryo
